Organism: Homo sapiens
Source: Harmonizome dataset GO Biological Process Annotations 2015
Set type: biological process

Genes (97):
- ABL1 (ABL proto-oncogene 1, non-receptor tyrosine kinase)
- ADAR (adenosine deaminase RNA specific)
- ADD1 (adducin 1)
- ANXA1 (annexin A1)
- ATXN2 (ataxin 2)
- AXL (AXL receptor tyrosine kinase)
- BAK1 (BCL2 antagonist/killer 1)
- BAX (BCL2 associated X, apoptosis regulator)
- BCL2 (BCL2 apoptosis regulator)
- BCL2L11 (BCL2 like 11)
- CACNA1F (calcium voltage-gated channel subunit alpha1 F)
- CARMIL2 (capping protein regulator and myosin 1 linker 2)
- CASP3 (caspase 3)
- CCNB2 (cyclin B2)
- CD7 (CD7 molecule)
- CHST3 (carbohydrate sulfotransferase 3)
- COL14A1 (collagen type XIV alpha 1 chain)
- CORO1A (coronin 1A)
- CSF1 (colony stimulating factor 1)
- F2R (coagulation factor II thrombin receptor)
- FADD (Fas associated via death domain)
- FANCC (FA complementation group C)
- FH (fumarate hydratase)
- FLT3 (fms related receptor tyrosine kinase 3)
- FOXN1 (forkhead box N1)
- FOXP3 (forkhead box P3)
- GAPT (GRB2 binding adaptor protein, transmembrane)
- GATA2 (GATA binding protein 2)
- GCNT4 (glucosaminyl (N-acetyl) transferase 4)
- GIGYF2 (GRB10 interacting GYF protein 2)
- HIF1A (hypoxia inducible factor 1 subunit alpha)
- HMOX1 (heme oxygenase 1)
- HOXB6 (homeobox B6)
- IFT88 (intraflagellar transport 88)
- IKBKB (inhibitor of nuclear factor kappa B kinase subunit beta)
- IKBKG (inhibitor of nuclear factor kappa B kinase regulatory subunit gamma)
- IL20RB (interleukin 20 receptor subunit beta)
- IL7 (interleukin 7)
- IL7R (interleukin 7 receptor)
- ILDR2 (immunoglobulin like domain containing receptor 2)
- IREB2 (iron responsive element binding protein 2)
- JAK3 (Janus kinase 3)
- JAM3 (junctional adhesion molecule 3)
- KLHL10 (kelch like family member 10)
- LAT (linker for activation of T cells)
- LIPA (lipase A, lysosomal acid type)
- LYN (LYN proto-oncogene, Src family tyrosine kinase)
- MECOM (MDS1 and EVI1 complex locus)
- MEF2C (myocyte enhancer factor 2C)
- MEN1 (menin 1)
- MPL (MPL proto-oncogene, thrombopoietin receptor)
- MYB (MYB proto-oncogene, transcription factor)
- NCKAP1L (NCK associated protein 1 like)
- NCSTN (nicastrin)
- NKX2-3 (NK2 homeobox 3)
- NLE1 (notchless homolog 1)
- P2RX7 (purinergic receptor P2X 7)
- PDE4B (phosphodiesterase 4B)
- PIK3CD (phosphatidylinositol-4,5-bisphosphate 3-kinase catalytic subunit delta)
- PMAIP1 (phorbol-12-myristate-13-acetate-induced protein 1)
- PPP2R3C (protein phosphatase 2 regulatory subunit B''gamma)
- PPP3CB (protein phosphatase 3 catalytic subunit beta)
- PRDM14 (PR/SET domain 14)
- PRDX1 (peroxiredoxin 1)
- RAG1 (recombination activating 1)
- RASSF2 (Ras association domain family member 2)
- RC3H1 (ring finger and CCCH-type domains 1)
- RC3H2 (ring finger and CCCH-type domains 2)
- RIPK3 (receptor interacting serine/threonine kinase 3)
- RPA1 (replication protein A1)
- RPS17 (ribosomal protein S17)
- RPS24 (ribosomal protein S24)
- RRN3 (RNA polymerase I transcription factor RRN3)
- SART3 (spliceosome associated factor 3, U4/U6 recycling protein)
- SASH3 (SAM and SH3 domain containing 3)
- SH2B2 (SH2B adaptor protein 2)
- SKIL (SKI like proto-oncogene)
- SLC22A5 (solute carrier family 22 member 5)
- SLC40A1 (solute carrier family 40 member 1)
- SLC46A2 (solute carrier family 46 member 2)
- SOD1 (superoxide dismutase 1)
- SPNS2 (SPNS lysolipid transporter 2, sphingosine-1-phosphate)
- SPTA1 (spectrin alpha, erythrocytic 1)
- STAT5A (signal transducer and activator of transcription 5A)
- STAT5B (signal transducer and activator of transcription 5B)
- TET2 (tet methylcytosine dioxygenase 2)
- TEX15 (testis expressed 15, meiosis and synapsis associated)
- TGFB1 (transforming growth factor beta 1)
- TNFAIP3 (TNF alpha induced protein 3)
- TNFRSF13B (TNF receptor superfamily member 13B)
- TNFRSF13C (TNF receptor superfamily member 13C)
- TNFSF13B (TNF superfamily member 13b)
- TNFSF14 (TNF superfamily member 14)
- VPS54 (VPS54 subunit of GARP complex)
- WDR48 (WD repeat domain 48)
- ZBTB18 (zinc finger and BTB domain containing 18)
- ZC3H8 (zinc finger CCCH-type containing 8)

Set: homeostasis of number of cells
Any biological process involved in the maintenance of the steady-state number of cells within a population of cells. (Gene Ontology, GO_0048872)
Link: http://amigo.geneontology.org/amigo/term/GO:0048872
